Organism: Mus musculus
Source: miEAA, miRTarBase mature

microRNAs (1):
- mmu-miR-223-3p

microRNA set: KRT3
